Hemiplegic migraine, familial type 1
Homo sapiens, DisGeNET, all sources

UMLS: C1832884
Class: Disease or Syndrome

Score 0.3 or more (1):
- CACNA1A (calcium voltage-gated channel subunit alpha1 A)

Score 0.1 to 0.3 (2):
ATP1A2 SCN1A

Score below 0.1, mostly text-mined (7):
- ATP1A4 (ATPase Na+/K+ transporting subunit alpha 4)
- CALCA (calcitonin related polypeptide alpha)
- PMM2 (phosphomannomutase 2)
- PRKCSH (PRKCSH beta subunit of glucosidase II)
- TGFBI (transforming growth factor beta induced)
- CSAD (cysteine sulfinic acid decarboxylase)
- KCNK18 (potassium two pore domain channel subfamily K member 18)
